PRR34-AS1 (PRR34 antisense RNA 1)
Homo sapiens, LncTarD

Positively regulated targets (2):
- SOX12 (SRY-box transcription factor 12): Hepatocellular carcinoma, ceRNA(miR-296-5p), cell proliferation(+);cell invasion(+);cell migration(+);epithelial to mesenchymal transition(+);cell growth(+); PMID 34168917
- E2F2 (E2F transcription factor 2): Hepatocellular carcinoma, ceRNA(miR-296-5p), cell proliferation(+);cell invasion(+);cell migration(+);epithelial to mesenchymal transition(+);cell growth(+); PMID 34168917
